Organism: Saccharomyces cerevisiae S288C
Source: Gene Ontology annotations
Aspect: biological process
Evidence codes: IDA direct assay; IMP mutant phenotype

Genes annotated directly (5):
- MRS6 (GTPase-activating protein MRS6): involved in, IMP PMID:12972569
- RAM2 (bifunctional protein farnesyltransferase/protein geranylgeranyltransferase): involved in, IDA PMID:1400380
- BET2 (Rab geranylgeranyltransferase BET2): involved in, IDA PMID:8756702
- BET4 (Rab geranylgeranyltransferase BET4): involved in, IMP PMID:8232541; IDA PMID:8756702
- CDC43 (protein geranylgeranyltransferase type I subunit CDC43): involved in, IDA PMID:2034682

GO term: protein geranylgeranylation
The covalent attachment of a geranylgeranyl group to a protein.
Identifier: GO:0018344
Synonyms: protein amino acid geranylgeranylation
Parent terms: is a protein prenylation
